Phenotype: decreased palatine bone horizontal plate size
Species: Mus musculus
Database: Mouse Genome Informatics, Mammalian Phenotype annotations of single-gene genotypes
Description: reduced size of the bony plate of the palatine bone that normally fuses with maxillary shelf to form secondary (hard) palate
Identifier: MP:0009895
Synonyms: decreased horizontal plate size; decreased palatal process of palatine bone size; decreased palatine palatal process size; decreased palatine shelf size; small palatine bone horizontal plate
Parent terms: is a abnormal palatine bone horizontal plate morphology
Child terms with annotated genes: palatine bone horizontal plate hypoplasia (1)

Genes whose perturbation gives this phenotype (10):
- Arid5b (AT-rich interaction domain 5B): Arid5b<Gt(ROSA)75Sor>/Arid5b<Gt(ROSA)75Sor> PMID:17143286
- Csrnp1 (cysteine-serine-rich nuclear protein 1): Csrnp1<Gt(ROSA)80Sor>/Csrnp1<Gt(ROSA)80Sor> PMID:17143286
- Eya1 (EYA transcriptional coactivator and phosphatase 1): Eya1<tm1Rilm>/Eya1<tm1Rilm> PMID:10471511
- Rspo2 (R-spondin 2): Rspo2<tm1Suda>/Rspo2<tm1Suda> PMID:19233133
- Schip1 (schwannomin interacting protein 1): Schip1<Gt(ROSA)77Sor>/Schip1<Gt(ROSA)77Sor> PMID:17143286
- Sgpl1 (sphingosine phosphate lyase 1): Sgpl1<Gt(ROSA)78Sor>/Sgpl1<Gt(ROSA)78Sor> PMID:17143286
- Tbx22 (T-box 22): Tbx22<tm1.1Sta>/Tbx22<tm1.1Sta> PMID:19648291; Tbx22<tm1.1Sta>/Y PMID:19648291
- Tiparp (TCDD-inducible poly(ADP-ribose) polymerase): Tiparp<Gt(ROSA)79Sor>/Tiparp<Gt(ROSA)79Sor> PMID:17143286
- Wdr19 (WD repeat domain 19): Wdr19<twto>/Wdr19<twto> PMID:22228095
- Zfp950 (zinc finger protein 950): Zfp950<Gt(ROSA)76Sor>/Zfp950<Gt(ROSA)76Sor> PMID:17143286

Further genes annotated to more specific terms (1):
Mn1
